# ETS1 (ETS proto-oncogene 1, transcription factor) (part 9 of 11)

Organism: Homo sapiens
Source: GTRD 20.06
Method: at least one ChIP-seq meta-cluster of the factor in the promoter, -1000 to +100 bp from the transcription start site

Bound genes, continued:
NRXN2, NRXN3, NSA2, NSD1, NSD2, NSD3, NSDHL, NSFL1C, NSG1, NSG2, NSL1, NSMAF, NSMCE1, NSMCE1-DT, NSMCE2, NSMCE3, NSMCE4A, NSMF, NSRP1, NSUN2, NSUN3, NSUN4, NSUN5, NSUN5P1, NSUN6,
NSUN7, NT5C, NT5C1A, NT5C1B, NT5C2, NT5C3A, NT5C3B, NT5DC1, NT5DC2, NT5DC3, NT5DC4, NT5E, NT5M, NTAN1, NTAQ1, NTF3, NTHL1, NTM, NTM-AS2, NTMT1, NTN1, NTN4, NTNG1, NTNG2, NTPCR,
NTRAS, NTRK1, NTRK2, NTRK3, NTS, NTSR1, NUAK1, NUAK2, NUB1, NUBP1, NUBP2, NUBPL, NUCB1, NUCB1-AS1, NUCB2, NUCKS1, NUCLEOLIN, NUDC, NUDCD1, NUDCD2, NUDCD3, NUDT1, NUDT11, NUDT12, NUDT13,
NUDT14, NUDT15, NUDT16, NUDT16-DT, NUDT16L1, NUDT16L2P, NUDT17, NUDT18, NUDT19, NUDT19P5, NUDT2, NUDT21, NUDT22, NUDT3, NUDT4, NUDT5, NUDT6, NUDT7, NUDT8, NUDT9, NUF2, NUFIP1, NUFIP2, NUMA1, NUMA1-AS1,
NUMBL, NUP107, NUP133, NUP153, NUP155, NUP160, NUP188, NUP205, NUP210, NUP210L, NUP214, NUP35, NUP37, NUP42, NUP43, NUP50, NUP50-DT, NUP50P4, NUP54, NUP58, NUP62, NUP62CL, NUP85, NUP88, NUP93,
NUP93-DT, NUP98, NUPR1, NUPR2, NUS1, NUSAP1, NUTF2, NUTM1, NUTM2A-AS1, NUTM2B-AS1, NVL, NWD1, NXF1, NXF3, NXF4, NXN, NXNL2, NXPE1, NXPE3, NXPH1, NXPH3, NXPH4, NXT1, NXT2, NYAP1,
NYNRIN, OAF, OARD1, OAS1, OAS2, OAS3, OASL, OASL2P, OAT, OAZ1, OAZ2, OAZ3, OBI1, OBI1-AS1, OBP2B, OBSCN, OBSCN-AS1, OBSL1, OCA2, OCEL1, OCIAD1, OCIAD2, OCLN, OCRL, ODAD1,
ODAD2, ODAD3, ODAD4, ODAM, ODAPH, ODC1, ODF1, ODF2, ODF2L, ODR4, OFD1, OFD1P17, OGA, OGDH, OGDHL, OGFOD1, OGFOD2, OGFOD3, OGFR, OGFR-AS1, OGFRL1, OGG1, OGT, OIP5, OIP5-AS1,
OIT3, OLA1, OLA1P2, OLAH, OLFM1, OLFM2, OLFM3, OLFML2A, OLFML2B, OLFML3, OLIG1, OLIG3, OLMALINC, OLR1, OMA1, ONECUT1, ONECUT2, ONECUT3, OOEP, OOEP-AS1, OPA1, OPA3, OPCML, OPHN1, OPLAH,
OPN1SW, OPN3, OPN4, OPN5, OPRD1, OPRK1, OPRL1, OPRM1, OPTN, OR10AA1P, OR10AE3P, OR10AF1P, OR10G6, OR10H1, OR10J4, OR10J6P, OR10T2, OR10V2P, OR11A1, OR13D3P, OR14A16, OR1AB1P, OR1F2P, OR1H1P, OR1R1,
OR1S2, OR1X1P, OR1X5P, OR2B8, OR2H1, OR2I1, OR2L8, OR2M5, OR2R1P, OR2S2, OR2V1, OR2V2, OR3A4P, OR4H12P, OR4K11P, OR4K15, OR4K3, OR4K8P, OR51I2, OR51Q1, OR52P2P, OR56A5, OR5M5P, OR6B2, OR6E1P,
OR6J1, OR6K2, OR6M1, OR6M2P, OR6Q1, OR7A19P, OR7A1P, OR7E103P, OR7E116P, OR7E14P, OR7E35P, OR7E91P, OR7M1P, OR8A2P, OR8K4P, OR8Q1P, OR8U3, OR8X1P, OR9A4, OR9G1, ORAI1, ORAI2, ORAI3, ORC1, ORC2,
ORC3, ORC4, ORC5, ORC6, ORM1, ORM2, ORMDL1, ORMDL2, ORMDL3, OS9, OSBP, OSBP2, OSBPL10, OSBPL10-AS1, OSBPL11, OSBPL1A, OSBPL3, OSBPL5, OSBPL6, OSBPL7, OSBPL8, OSBPL9, OSCAR, OSCP1, OSER1,
OSER1-DT, OSGEP, OSGEPL1, OSGEPL1-AS1, OSGIN1, OSGIN2, OSM, OSMR, OSR1, OSR2, OST4, OSTC, OSTCP1, OSTCP3, OSTF1, OSTM1, OTOA, OTOAP1, OTOF, OTOG, OTOGL, OTOP2, OTOR, OTP, OTUB1,
OTUB2, OTUD1, OTUD3, OTUD4, OTUD5, OTUD6B, OTUD6B-AS1, OTUD7A, OTUD7B, OTULIN, OTULIN-DT, OTULINL, OTX1, OTX2, OTX2P2, OVCA2, OVGP1, OVOL1, OVOL1-AS1, OVOL2, OVOL3, OVOS2P, OXA1L, OXA1L-DT, OXCT1,
OXER1, OXGR1, OXLD1, OXNAD1, OXR1, OXSM, OXSR1, OXTR, P2RX1, P2RX2, P2RX4, P2RX5, P2RX5-TAX1BP3, P2RX6, P2RX7, P2RY1, P2RY10, P2RY11, P2RY12, P2RY13, P2RY14, P2RY2, P2RY6, P2RY8, P3H1,
P3H2, P3H2-AS1, P3H3, P3H4, P4HA1, P4HA2, P4HA3, P4HA3-AS1, P4HB, P4HTM, PA2G4, PAAF1, PABIR1, PABIR2, PABIR3, PABPC1, PABPC1L, PABPC4, PABPC4-AS1, PABPC4L, PABPN1, PACC1, PACRG, PACRG-AS1, PACRGL,
PACS1, PACS2, PACSIN1, PACSIN2, PACSIN3, PADI1, PADI2, PADI4, PADI6, PAF1, PAFAH1B1, PAFAH1B2, PAFAH1B2P2, PAFAH1B3, PAFAH2, PAG1, PAGE5, PAGR1, PAH, PAICS, PAIP1, PAIP2, PAIP2B, PAK1, PAK1IP1,
PAK2, PAK3, PAK4, PAK5, PAK6-AS1, PALB2, PALD1, PALLD, PALM, PALM2, PALM2AKAP2, PALM2AKAP2-AS1, PALM3, PALMD, PALS1, PALS2, PAM, PAM16, PAMR1, PAN2, PAN3, PANK1, PANK1-AS1, PANK2, PANK3,
PANK3P1, PANK4, PANO1, PANX1, PAOX, PAPLN, PAPOLA, PAPOLG, PAPPA, PAPPA2, PAPSS1, PAPSS2, PAQR3, PAQR4, PAQR5, PAQR5-DT, PAQR7, PAQR8, PAQR9, PAQR9-AS1, PARAIL, PARD3, PARD3B, PARD6A, PARD6B,
PARD6G, PARD6G-AS1, PARG, PARGP1, PARK7, PARL, PARLP1, PARM1, PARN, PARP1, PARP10, PARP11, PARP12, PARP14, PARP15, PARP16, PARP2, PARP3, PARP4, PARP6, PARP8, PARP9, PARPBP, PARS2, PARVA,
PARVB, PARVG, PASD1, PASK, PATJ, PATL1, PATL1-DT, PATL2, PATZ1, PAWR, PAWRP1, PAX1, PAX2, PAX4, PAX5, PAX6, PAX7, PAX8, PAX8-AS1, PAX9, PAXBP1, PAXBP1-AS1, PAXIP1, PAXIP1-DT, PBDC1,
PBK, PBRM1, PBX1, PBX2, PBX3, PBX4, PBXIP1, PC, PCARE, PCAT18, PCAT19, PCAT4, PCAT5, PCAT7, PCBD1, PCBD2, PCBP1, PCBP1-AS1, PCBP2, PCBP3, PCBP4, PCCA, PCCB, PCDH1, PCDH10,
PCDH10-DT, PCDH12, PCDH15, PCDH17, PCDH18, PCDH7, PCDH8, PCDH9, PCDHA8, PCDHAC1, PCDHAC2, PCDHB1-AS1, PCDHB2, PCDHB3, PCDHB5, PCDHB7, PCDHB9, PCDHGA10, PCDHGA11, PCDHGA12, PCDHGA2, PCDHGA3, PCDHGA4, PCDHGA6, PCDHGA7,
PCDHGA9, PCDHGB1, PCDHGB2, PCDHGB5, PCDHGB6, PCDHGB7, PCDHGC3, PCDHGC4, PCDHGC5, PCED1A, PCED1B, PCED1B-AS1, PCED1CP, PCF11, PCGF1, PCGF2, PCGF3, PCGF3-AS1, PCGF3-AS2, PCGF5, PCGF6, PCID2, PCIF1, PCK1, PCK2,
PCLAF, PCLO, PCM1, PCMT1, PCMTD1, PCMTD2, PCNA, PCNAP4, PCNP, PCNT, PCNX1, PCNX2, PCNX3, PCNX4, PCNX4-DT, PCOLCE, PCOLCE-AS1, PCOLCE2, PCOTH, PCSK1, PCSK4, PCSK5, PCSK6, PCSK6-AS1, PCSK7,
PCSK9, PCTP, PCYOX1, PCYOX1L, PCYT1A, PCYT1B, PCYT2, PDAP1, PDCD1, PDCD10, PDCD11, PDCD1LG2, PDCD2, PDCD2L, PDCD2P1, PDCD4, PDCD5, PDCD6, PDCD6IP, PDCD6IPP2, PDCD7, PDCL, PDCL2, PDCL3, PDCL3P7,
PDE11A, PDE1A, PDE1B, PDE1C, PDE2A, PDE2A-AS1, PDE3A, PDE3B, PDE4A, PDE4B, PDE4C, PDE4D, PDE4D-AS1, PDE4DIP, PDE4DIPP6, PDE5A, PDE6A, PDE6B, PDE6D, PDE6G, PDE7A, PDE7B, PDE7B-AS1, PDE8A, PDE8B,
PDE9A, PDF, PDGFA, PDGFA-DT, PDGFB, PDGFC, PDGFD, PDGFRA, PDGFRB, PDHA1, PDHB, PDHX, PDIA2, PDIA3, PDIA4, PDIA5, PDIA6, PDIK1L, PDK1, PDK2, PDK3, PDK4, PDLIM1, PDLIM1P3, PDLIM2,
PDLIM3, PDLIM4, PDLIM5, PDLIM7, PDP1, PDP2, PDPK1, PDPN, PDPR, PDPR2P, PDRG1, PDS5A, PDS5B, PDSS1, PDSS2, PDXDC1, PDXDC2P, PDXDC2P-NPIPB14P, PDXK, PDXP, PDXP-DT, PDYN, PDZD11, PDZD2, PDZD4,
PDZD7, PDZD8, PDZD9, PDZK1, PDZK1IP1, PDZRN3, PEA15, PEAK1, PEAK3, PEAR1, PEBP1, PEBP4, PEBP4-AS1, PECAM1, PECR, PEDS1, PEDS1-UBE2V1, PEF1, PEG10, PEG3, PELATON, PELI1, PELI2, PELI3, PELO,
PELO-AS1, PELP1, PELP1-DT, PEMT, PEPD, PER1, PER2, PER3, PERP, PES1, PET100, PET117, PEX1, PEX10, PEX11A, PEX11B, PEX11G, PEX12, PEX13, PEX14, PEX16, PEX19, PEX2, PEX26, PEX3,
PEX39, PEX5, PEX5L, PEX6, PEX7, PF4, PFAS, PFDN1, PFDN1P2, PFDN2, PFDN4, PFDN5, PFDN6, PFKFB2, PFKFB3, PFKFB3-AS1, PFKFB4, PFKL, PFKM, PFKP, PFN1, PFN2, PFN4, PGAM1, PGAM1P5,
PGAM2, PGAM5, PGAP1, PGAP2, PGAP3, PGAP4, PGAP6, PGBD1, PGBD2, PGBD4, PGBD5, PGCKA1, PGD, PGF, PGGHG, PGGT1B, PGK1, PGLS, PGLS-DT, PGLYRP1, PGLYRP2, PGLYRP3, PGLYRP4, PGM1, PGM2,
PGM2L1, PGM3, PGM5, PGM5P2, PGM5P3-AS1, PGP, PGPEP1, PGR, PGRMC1, PGRMC2, PGS1, PHACTR1, PHACTR2, PHACTR2-AS1, PHACTR2P1, PHACTR4, PHAF1, PHAX, PHB1, PHB2, PHC1, PHC2, PHC3, PHETA1, PHETA2,
PHEX, PHEX-AS1, PHF1, PHF10, PHF11, PHF12, PHF13, PHF14, PHF19, PHF2, PHF20, PHF20L1, PHF21A, PHF21B, PHF23, PHF3, PHF5A, PHF6, PHF7, PHF8, PHGDH, PHIP, PHKA1, PHKA2, PHKB,
PHKG1, PHKG2, PHLDA1, PHLDA1-AS1, PHLDA2, PHLDA3, PHLDB1, PHLDB2, PHLDB3, PHLPP1, PHLPP2, PHOSPHO1, PHOSPHO2, PHOX2A, PHOX2B, PHOX2B-AS1, PHPT1, PHRF1, PHTF1, PHTF2, PHYH, PHYHD1, PHYHIP, PHYHIPL, PHYKPL,
PI16, PI3, PI4K2A, PI4K2B, PI4KA, PI4KB, PIANP, PIAS1, PIAS2, PIAS3, PIAS4, PIBF1, PICALM, PICART1, PICK1, PICSAR, PIDD1, PIERCE1, PIERCE2, PIEZO1, PIEZO1-AS1, PIEZO2, PIF1, PIGA, PIGB,
PIGBOS1, PIGC, PIGF, PIGG, PIGH, PIGK, PIGL, PIGM, PIGN, PIGO, PIGO-AS1, PIGP, PIGPP4, PIGQ, PIGR, PIGS, PIGT, PIGU, PIGV, PIGW, PIGX, PIGZ, PIH1D1, PIH1D2, PIK3AP1,
PIK3C2A, PIK3C2B, PIK3C3, PIK3CA, PIK3CA-DT, PIK3CB, PIK3CD, PIK3CD-AS2, PIK3CG, PIK3IP1, PIK3R1, PIK3R2, PIK3R3, PIK3R4, PIK3R5, PIK3R5-DT, PIK3R6, PIKFYVE, PILRA, PILRB, PIM1, PIM2, PIM3, PIMREG, PIN1,
PIN1-DT, PIN4, PINK1, PINK1-AS, PINLYP, PINX1, PIP4K2A, PIP4K2B, PIP4K2C, PIP4P1, PIP4P2, PIP5K1A, PIP5K1B, PIP5K1C, PIP5KL1, PIPOX, PIR, PIRAT1, PISD, PITHD1, PITPNA, PITPNA-AS1, PITPNB, PITPNC1, PITPNM1,
PITPNM2, PITPNM3, PITRM1, PITX1, PITX1-AS1, PITX2, PITX3, PIWIL1, PIWIL2, PIWIL3, PIWIL4, PIWIL4-AS1, PJA1, PJA2, PJVK, PKD1, PKD1-AS1, PKD1L1, PKD1L1-AS1, PKD1L2, PKD1L3, PKD1P6, PKD2, PKD2L2, PKDCC,
PKHD1-AS1, PKHD1L1, PKIA, PKIB, PKIG, PKLR, PKM, PKMP3, PKMYT1, PKN1, PKN2, PKN3, PKNOX1, PKNOX2, PKNOX2-DT, PKP1, PKP2, PKP3, PKP4, PKP4-AS1, PLA1A, PLA2G12A, PLA2G15, PLA2G3, PLA2G4A,
PLA2G4B, PLA2G4C, PLA2G4D, PLA2G4E, PLA2G4E-AS1, PLA2G4F, PLA2G5, PLA2G6, PLA2G7, PLA2R1, PLAA, PLAAT1, PLAAT3, PLAAT4, PLAAT5, PLAC8, PLAC9, PLAC9P1, PLAG1, PLAGL1, PLAGL2, PLAT, PLAU, PLAUR, PLB1,
PLBD1, PLBD1-AS1, PLBD1-AS2, PLBD2, PLCB2, PLCB3, PLCB4, PLCD1, PLCD3, PLCD4, PLCE1-AS1, PLCE1-AS2, PLCG1, PLCG1-AS1, PLCH1, PLCH2, PLCL1, PLCL2, PLCXD1, PLCXD2, PLCXD3, PLD1, PLD2, PLD3, PLD5,
PLD6, PLEC, PLEK, PLEK2, PLEKHA1, PLEKHA2, PLEKHA3, PLEKHA4, PLEKHA5, PLEKHA6, PLEKHA7, PLEKHA8, PLEKHA8P1, PLEKHB1, PLEKHB2, PLEKHD1, PLEKHF1, PLEKHF2, PLEKHG1, PLEKHG2, PLEKHG3, PLEKHG4, PLEKHG4B, PLEKHG5, PLEKHG6,
PLEKHG7, PLEKHH1, PLEKHH2, PLEKHH3, PLEKHJ1, PLEKHM1, PLEKHM1P1, PLEKHM2, PLEKHM3, PLEKHN1, PLEKHO1, PLEKHO2, PLG, PLGRKT, PLIN2, PLIN3, PLIN5, PLK1, PLK2, PLK3, PLK4, PLK5, PLLP, PLOD1, PLOD2,
PLOD3, PLP2, PLPBP, PLPP1, PLPP2, PLPP3, PLPP4, PLPP5, PLPP6, PLPP7, PLPPR1, PLPPR2, PLPPR3, PLPPR5, PLPPR5-AS1, PLRG1, PLS1, PLS3, PLSCR1, PLSCR2, PLSCR3, PLSCR4, PLTP, PLVAP, PLXDC1,
PLXDC2, PLXNA2, PLXNA3, PLXNA4, PLXNB1, PLXNB2, PLXNB3, PLXNC1, PLXND1, PM20D1, PM20D2, PMAIP1, PMCH, PMEL, PMEPA1, PMF1, PMF1-BGLAP, PMFBP1, PML, PMM1, PMP2, PMP22, PMPCA, PMPCB, PMS1,
PMS2, PMS2CL, PMS2P1, PMS2P3, PMS2P4, PMVK, PNCK, PNISR, PNKD, PNKP, PNLDC1, PNMA1, PNMA2, PNMA8A, PNMA8C, PNMT, PNN, PNN-AS1, PNO1, PNP, PNPLA1, PNPLA2, PNPLA3, PNPLA4, PNPLA6,
PNPLA7, PNPLA8, PNPO, PNPT1, PNRC1, PNRC1-DT, PNRC2, POC1A, POC1B-GALNT4, POC5, PODNL1, PODXL, PODXL2, POF1B, POFUT1, POFUT2, POFUT3, POFUT4, POGK, POGLUT1, POGLUT2, POGLUT3, POGZ, POLA1, POLA2,
POLB, POLD1, POLD2, POLD3, POLD4, POLDIP2, POLDIP3, POLE, POLE2, POLE3, POLE4, POLE4P1, POLG, POLG-DT, POLG2, POLH, POLI, POLK, POLL, POLM, POLN, POLQ, POLR1A, POLR1B, POLR1C,
POLR1E, POLR1F, POLR1G, POLR1H, POLR1HASP, POLR2B, POLR2C, POLR2D, POLR2E, POLR2F, POLR2F-AS1, POLR2G, POLR2H, POLR2I, POLR2J, POLR2J2, POLR2J2-UPK3BL1, POLR2J3-UPK3BL2, POLR2J4, POLR2K, POLR2L, POLR2M, POLR3A, POLR3B, POLR3C,
POLR3D, POLR3DP1, POLR3E, POLR3F, POLR3G, POLR3GL, POLR3H, POLR3K, POLRMT, POM121, POM121C, POM121L13P, POM121L2, POMC, POMGNT1, POMGNT2, POMK, POMP, POMT1, POMT2, POMZP3, PON2, PON3, POP1, POP4,
POP5, POP7, POPDC1, POPDC1-AS1, POPDC3, POR, PORCN, PORCN-DT, POT1, POTEH, POU2AF1, POU2AF3, POU2F1, POU2F2, POU2F3, POU2F3-AS1, POU3F1, POU3F2, POU4F2, POU5F1, POU5F1P3, POU5F2, POU6F1, POU6F2, POU6F2-AS1,
PPA1, PPA2, PPAN, PPAN-P2RY11, PPARA, PPARD, PPARG, PPARGC1A, PPARGC1B, PPAT, PPCDC, PPCS, PPDPF, PPDPFL, PPEF1, PPFIA1, PPFIA1P1, PPFIA2, PPFIA2-AS1, PPFIA3, PPFIA4, PPFIBP1, PPFIBP2, PPHLN1, PPIA,
PPIAP10, PPIAP46, PPIAP49, PPIAP50, PPIAP56, PPIB, PPIC, PPID, PPIE, PPIEL, PPIF, PPIG, PPIH, PPIL2, PPIL3, PPIL4, PPIL6, PPIP5K2, PPM1A, PPM1B, PPM1D, PPM1E, PPM1F, PPM1G, PPM1H,
PPM1J, PPM1K, PPM1K-DT, PPM1L, PPM1M, PPM1N, PPME1, PPOX, PPP1CA, PPP1CB, PPP1CC, PPP1R10, PPP1R11, PPP1R12A, PPP1R12A-AS1, PPP1R12B, PPP1R12C, PPP1R13B, PPP1R13B-DT, PPP1R13L, PPP1R14A, PPP1R14B, PPP1R14B-AS1, PPP1R14C, PPP1R15A,
PPP1R15B, PPP1R16A, PPP1R16B, PPP1R18, PPP1R1A, PPP1R1B, PPP1R1C, PPP1R2, PPP1R21, PPP1R26, PPP1R26-AS1, PPP1R27, PPP1R35, PPP1R35-AS1, PPP1R36, PPP1R37, PPP1R3B, PPP1R3C, PPP1R3D, PPP1R3E, PPP1R3F, PPP1R3G, PPP1R42, PPP1R7, PPP1R8,
PPP1R9A, PPP1R9B, PPP2CA, PPP2CB, PPP2R1A, PPP2R1B, PPP2R2A, PPP2R2B, PPP2R2C, PPP2R2D, PPP2R3A, PPP2R3B, PPP2R3C, PPP2R5A, PPP2R5B, PPP2R5C, PPP2R5CP, PPP2R5D, PPP2R5E, PPP3CA, PPP3CA-DT, PPP3CB, PPP3CB-AS1, PPP3CC, PPP3R1,
PPP4C, PPP4R1, PPP4R2, PPP4R3A, PPP4R3B, PPP4R3B-DT, PPP4R3C, PPP4R4, PPP5C, PPP5D1P, PPP6C, PPP6R1, PPP6R2, PPP6R3, PPRC1, PPT1, PPT2, PPT2-EGFL8, PPTC7, PPWD1, PQBP1, PRAC2, PRADC1, PRAF2, PRAG1,
PRAM1, PRAME, PRAME-AS, PRAMENP, PRANCR, PRC1, PRC1-AS1, PRCC, PRCD, PRCP, PRDM1, PRDM10, PRDM10-DT, PRDM11, PRDM12, PRDM14, PRDM15, PRDM16, PRDM16-DT, PRDM2, PRDM4, PRDM5, PRDM6, PRDM6-AS1, PRDM7,
PRDM8, PRDM9, PRDX1, PRDX2, PRDX3, PRDX4, PRDX5, PRDX6, PREB, PRECSIT, PRELID1, PRELID2, PRELID3A, PRELID3B, PRELID3BP11, PRELID3BP2, PRELID3BP5, PREP, PREP-AS1, PREPL, PREX1, PREX2, PRF1, PRG2, PRH1,
PRH1-PRR4, PRH2, PRICKLE1, PRICKLE2, PRICKLE2-AS3, PRICKLE2-DT, PRICKLE3, PRICKLE4, PRIM1, PRIM2, PRIMA1, PRIMPOL, PRKAA1, PRKAA2, PRKAB1, PRKAB1-AS1, PRKAB2, PRKACA, PRKACB, PRKAG1, PRKAG2, PRKAG2-AS2, PRKAG3, PRKAR1A, PRKAR1B,
PRKAR2A, PRKAR2A-AS1, PRKAR2B, PRKCA, PRKCB, PRKCD, PRKCE, PRKCG, PRKCH, PRKCH-AS1, PRKCH-AS2, PRKCI, PRKCQ, PRKCQ-AS1, PRKCSH, PRKCZ, PRKCZ-DT, PRKD1, PRKD2, PRKD3, PRKD3-DT, PRKDC, PRKG1, PRKG1-AS1, PRKG2,
PRKN, PRKRA, PRKRIP1, PRKX, PRKX-AS1, PRKY, PRLHR, PRLR, PRM2, PRM3, PRMT1, PRMT2, PRMT2IP, PRMT3, PRMT5, PRMT5-DT, PRMT6, PRMT7, PRMT8, PRMT9, PRNP, PRNT, PRO1804, PROB1, PROC,
PROCA1, PROCR, PROK2, PROKR1, PROM1, PROM2, PROP1, PRORP, PRORSD1P, PROS1, PROSER1, PROSER2, PROSER2-AS1, PROSER3, PROX1, PROX1-AS1, PROZ, PRP4K, PRPF18, PRPF19, PRPF3, PRPF31, PRPF38A, PRPF38B, PRPF39,
PRPF39-DT, PRPF4, PRPF40A, PRPF40B, PRPF6, PRPF8, PRPH, PRPS1, PRPS2, PRPSAP1, PRPSAP2, PRR11, PRR12, PRR13, PRR14, PRR14L, PRR15, PRR16, PRR18, PRR19, PRR23B, PRR27, PRR29, PRR29-AS1, PRR3,
PRR36, PRR4, PRR5, PRR5-ARHGAP8, PRR5L, PRR7, PRR9, PRRC1, PRRC2A, PRRC2B, PRRC2C, PRRG1, PRRG2, PRRG3, PRRG4, PRRT1, PRRT1B, PRRT2, PRRT3, PRRT3-AS1, PRRT4, PRRX1, PRRX2, PRSS12, PRSS16,
PRSS2, PRSS21, PRSS22, PRSS23, PRSS27, PRSS29P, PRSS3, PRSS30P, PRSS35, PRSS36, PRSS3P1, PRSS3P3, PRSS42P, PRSS48, PRSS53, PRSS56, PRSS57, PRSS8, PRTFDC1, PRTG, PRUNE1, PRUNE2, PRX, PRXL2A, PRXL2B,
PRXL2C, PSAP, PSAT1, PSAT1P3, PSCA, PSD, PSD2, PSD2-AS1, PSD3, PSD3-AS1, PSD4, PSEN1, PSEN2, PSENEN, PSG1, PSG11, PSG2, PSG4, PSG6, PSG8-AS1, PSIP1, PSKH1, PSMA1, PSMA2, PSMA2P3,
PSMA3, PSMA3-AS1, PSMA4, PSMA5, PSMA6, PSMA7, PSMA8, PSMB1, PSMB10, PSMB2, PSMB3, PSMB4, PSMB5, PSMB6, PSMB7, PSMB8, PSMB8-AS1, PSMB9, PSMC1, PSMC1P9, PSMC2, PSMC3, PSMC3IP, PSMC4, PSMC5,
PSMC6, PSMD1, PSMD10, PSMD11, PSMD12, PSMD13, PSMD14, PSMD14-DT, PSMD2, PSMD3, PSMD4, PSMD5, PSMD6, PSMD7, PSMD7-DT, PSMD8, PSMD9, PSME1, PSME2, PSME2P3, PSME2P5, PSME3, PSME3IP1, PSME4, PSMF1,
PSMG1, PSMG2, PSMG3, PSMG3-AS1, PSMG4, PSORS1C1, PSORS1C2, PSPC1, PSPH, PSRC1, PSTK, PSTPIP1, PSTPIP2, PTAFR, PTAR1, PTBP1, PTBP2, PTBP3, PTCD1, PTCD2, PTCD2P1, PTCD2P2, PTCD3, PTCH1, PTCH2,
PTCHD1, PTCHD4, PTDSS1, PTDSS2, PTEN, PTENP1, PTENP1-AS, PTER, PTGDR, PTGDR2, PTGDS, PTGER1, PTGER2, PTGER3, PTGER4, PTGES2, PTGES2-DT, PTGES3, PTGES3L, PTGES3L-AARSD1, PTGES3P4, PTGFR, PTGFRN, PTGIR, PTGR1,
PTGR2, PTGR3, PTGS1, PTGS2, PTH1R, PTH2, PTH2R, PTHLH, PTK2, PTK2B, PTK6, PTK7, PTMA, PTMS, PTOV1, PTOV1-AS1, PTOV1P1, PTP4A1, PTP4A2, PTP4A3, PTPA, PTPDC1, PTPMT1, PTPN1, PTPN11,
PTPN12, PTPN13, PTPN14, PTPN18, PTPN2, PTPN20, PTPN21, PTPN22, PTPN23, PTPN23-DT, PTPN3, PTPN4, PTPN5, PTPN6, PTPN7, PTPN9, PTPRA, PTPRB, PTPRC, PTPRCAP, PTPRD, PTPRD-AS1, PTPRE, PTPRF, PTPRG,
PTPRG-AS1, PTPRH, PTPRJ, PTPRK, PTPRM, PTPRN, PTPRN2, PTPRO, PTPRQ, PTPRR, PTPRS, PTPRT, PTPRT-DT, PTPRU, PTPRZ1, PTRH1, PTRH2, PTRHD1, PTS, PTTG1, PTTG1IP, PTTG1P2, PTX3, PUDP, PUF60,
PUM1, PUM2, PUM3, PURA, PURB, PURG, PURPL, PUS1, PUS10, PUS3, PUS7, PUS7L, PUSL1, PVALB, PVR, PVRIG, PVT1, PWP1, PWWP2A, PWWP2B, PWWP3A, PXDC1, PXDN, PXK, PXMP2,
PXMP4, PXN, PXN-AS1, PXT1, PXYLP1, PYCARD, PYCARD-AS1, PYCR1, PYCR2, PYCR3, PYDC1, PYGB, PYGL, PYGM, PYGO1, PYGO2, PYHIN1, PYM1, PYROXD1, PYROXD2, PYURF, PYY, PZP, QARS1, QDPR,
QKI, QNG1, QPCT, QPCTL, QPRT, QRFP, QRICH1, QRSL1, QRSL1P1, QRSL1P3, QSER1, QSOX1, QSOX2, QTGAL, QTMAN, QTMAN-AS1, QTRT1, QTRT2, R3HCC1, R3HCC1L, R3HDM1, R3HDM2, R3HDM2-DT, R3HDM4, RAB10,
RAB11A, RAB11B, RAB11B-AS1, RAB11FIP1, RAB11FIP2, RAB11FIP3, RAB11FIP4, RAB11FIP5, RAB12, RAB13, RAB14, RAB15, RAB17, RAB17-DT, RAB18, RAB19, RAB1A, RAB1B, RAB20, RAB21, RAB22A, RAB23, RAB24, RAB25, RAB26,
RAB27A, RAB27B, RAB28, RAB29, RAB2A, RAB2B, RAB30, RAB30-DT, RAB31, RAB32, RAB33A, RAB33B, RAB33B-AS1, RAB34, RAB35, RAB35-AS1, RAB36, RAB37, RAB38, RAB39A, RAB39B, RAB3A, RAB3B, RAB3C, RAB3D,
RAB3GAP1, RAB3GAP2, RAB3IL1, RAB3IP, RAB3IP-DT, RAB40B, RAB40C, RAB42, RAB43, RAB44, RAB4A, RAB4A-AS1, RAB4B, RAB5A, RAB5B, RAB5C, RAB5IF, RAB6A, RAB6B, RAB6D, RAB7A, RAB7B, RAB8A, RAB8B, RAB9A,
RABAC1, RABEP1, RABEP2, RABEPK, RABGAP1, RABGAP1L, RABGAP1L-DT, RABGEF1, RABGEF1P2, RABGGTA, RABGGTB, RABIF, RABL2A, RABL2B, RABL3, RABL6, RAC1, RAC2, RAC3, RACGAP1, RACK1, RACK1P1, RAD1, RAD17, RAD18,
RAD21, RAD21-AS1, RAD21L1, RAD23A, RAD23B, RAD50, RAD51, RAD51-AS1, RAD51AP1, RAD51AP2, RAD51B, RAD51C, RAD51D, RAD52, RAD54B, RAD54L, RAD54L2, RAD9A, RAD9B, RADIL, RADX, RAE1, RAET1E, RAET1E-AS1, RAET1G,
RAET1K, RAET1L, RAET1M, RAF1, RAG1, RAG2, RAI1, RAI1-AS1, RAI14, RAI2, RALA, RALB, RALBP1, RALBP1P1, RALGAPA1, RALGAPA1P1, RALGAPA2, RALGAPB, RALGDS, RALGPS1, RALGPS2, RALY, RALYL, RAMAC, RAMACL,
RAMP1, RAMP2, RAMP2-AS1, RAN, RANBP1, RANBP10, RANBP17, RANBP2, RANBP3, RANBP3-DT, RANBP6, RANBP9, RANGAP1, RANGRF, RAP1A, RAP1B, RAP1GAP, RAP1GAP2, RAP1GAP2-AS1, RAP1GDS1, RAP2A, RAP2B, RAP2C, RAP2C-AS1, RAP2CP1,
RAPGEF1, RAPGEF2, RAPGEF3, RAPGEF4, RAPGEF4-AS1, RAPGEF5, RAPGEF6, RAPGEFL1, RAPH1, RAPSN, RARA, RARA-AS1, RARB, RARG, RARRES1, RARRES2P9, RARS1, RARS2, RASA1, RASA2, RASA2-IT1, RASA3, RASA4, RASA4B, RASAL1,
RASAL2, RASAL2-AS1, RASAL3, RASD1, RASD2, RASEF, RASGEF1A, RASGEF1B, RASGEF1C, RASGRF1, RASGRF2, RASGRP1, RASGRP2, RASGRP3, RASGRP4, RASIP1, RASL10A, RASL10B, RASL11A, RASL11B, RASL12, RASSF1, RASSF1-AS1, RASSF10, RASSF2,
RASSF3, RASSF3-AS1, RASSF4, RASSF5, RASSF6, RASSF7, RASSF8, RASSF8-AS1, RASSF9, RAVER1, RAVER2, RAX, RB1, RB1-DT, RB1CC1, RBAK, RBAK-RBAKDN, RBAKDN, RBBP4, RBBP5, RBBP6, RBBP7, RBBP8, RBBP8-AS1, RBBP8NL,
RBBP9, RBCK1, RBFA, RBFOX1, RBFOX2, RBFOX3, RBIS, RBKS, RBL1, RBL2, RBM10, RBM11, RBM12, RBM12B, RBM12B-AS1, RBM12B-DT, RBM14, RBM14-RBM4, RBM15, RBM15-AS1, RBM15B, RBM17, RBM18, RBM19, RBM20,
RBM22, RBM22P13, RBM22P4, RBM23, RBM24, RBM25, RBM26, RBM26-AS1, RBM27, RBM27-POU4F3, RBM28, RBM3, RBM33, RBM33-DT, RBM34, RBM38, RBM39, RBM39P1, RBM4, RBM41, RBM42, RBM43, RBM45, RBM46, RBM46-AS1,
RBM47, RBM48, RBM4B, RBM5, RBM6, RBM7, RBM8A, RBMS1, RBMS2, RBMS3, RBMS3-AS3, RBMX, RBMX2, RBMXL1, RBP1, RBP4, RBP5, RBPJ, RBPJL, RBPMS, RBPMS-AS1, RBSN, RBX1, RC3H1, RC3H1-DT,
RC3H2, RCAN1, RCAN2, RCAN2-DT, RCAN3, RCBTB1, RCBTB2, RCC1, RCC1L, RCC2, RCC2-AS1, RCC2P4, RCCD1, RCE1, RCHY1, RCL1, RCN1, RCN2, RCN3, RCOR1, RCOR2, RCOR3, RCSD1, RCVRN, RD3,
RDH10, RDH10-AS1, RDH11, RDH12, RDH13, RDH14, RDH5, RDH8, RDM1, RDM1P5, RDUR, RDX, REC8, RECK, RECQL, RECQL4, RECQL5, REDIC1, REEP1, REEP2, REEP3, REEP4, REEP5, REEP6, REG1B,
REG4, REL, REL-DT, RELA, RELB, RELCH, RELL1, RELL2, RELN, RELT, REM1, REN, REP15, REPIN1, REPS1, REPS2, RER1, RERE, RERG, RERGL, RESF1, RESP18, REST, RET, RETN,
RETNLB, RETREG1, RETREG2, RETREG3, RETSAT, REV1, REV3L, REX1BD, REXO1, REXO2, REXO4, REXO5, RF02164, RFC1, RFC2, RFC3, RFC4, RFC5, RFESD, RFFL, RFK, RFKP3, RFKP6, RFNG, RFPL2,
RFPL3, RFPL4AP1, RFT1, RFTN1, RFTN2, RFWD3, RFX1, RFX2, RFX3, RFX4, RFX5, RFX5-AS1, RFX6, RFX7, RFX8, RFXANK, RFXAP, RGCC, RGL1, RGL2, RGL3, RGL4, RGMA, RGMB, RGMB-AS1,
RGP1, RGR, RGS1, RGS10, RGS12, RGS14, RGS16, RGS17, RGS18, RGS19, RGS2, RGS20, RGS22, RGS3, RGS4, RGS5, RGS6, RGS7, RGS7BP, RGS9, RGS9BP, RHBDD1, RHBDD2, RHBDD3, RHBDF1,
RHBDF2, RHBDL1, RHBDL2, RHBG, RHCE, RHCG, RHEB, RHEBL1, RHEX, RHNO1, RHOA, RHOB, RHOBTB1, RHOBTB2, RHOBTB2-AS1, RHOBTB3, RHOC, RHOD, RHOF, RHOG, RHOH, RHOJ, RHOQ, RHOQ-AS1, RHOT1,
RHOT1P1, RHOT2, RHOU, RHOV, RHOXF1P1, RHOXF1P2, RHPN1, RHPN1-AS1, RHPN2, RIBC1, RIBC2, RIC1, RIC3, RIC3-DT, RIC8A, RIC8B, RICTOR, RIDA, RIF1, RIGI, RIIAD1, RILP, RILPL1, RILPL2, RIMKLA,
RIMKLB, RIMOC1, RIMS1, RIMS2, RIMS3, RIN1, RIN2, RIN3, RING1, RINL, RINT1, RIOK1, RIOK2, RIOK3, RIOX1, RIOX2, RIPK1, RIPK2, RIPK3, RIPK4, RIPOR1, RIPOR2, RIPOR3, RIPOR3-AS1, RIPPLY2,
RIPPLY3, RIT1, RITA1, RLF, RLIG1, RLIM, RLN1, RLN2, RMC1, RMDN1, RMDN2, RMDN3, RMI1, RMI2, RMND1, RMND5A, RMND5B, RMP24, RMP64, RMRP, RMST, RN7SK, RN7SKP103, RN7SKP107, RN7SKP11,
RN7SKP112, RN7SKP114, RN7SKP115, RN7SKP116, RN7SKP117, RN7SKP125, RN7SKP130, RN7SKP132, RN7SKP134, RN7SKP145, RN7SKP153, RN7SKP154, RN7SKP155, RN7SKP175, RN7SKP185, RN7SKP190, RN7SKP192, RN7SKP193, RN7SKP2, RN7SKP202, RN7SKP209, RN7SKP220, RN7SKP222, RN7SKP235, RN7SKP242,
RN7SKP244, RN7SKP248, RN7SKP253, RN7SKP256, RN7SKP258, RN7SKP276, RN7SKP287, RN7SKP290, RN7SKP37, RN7SKP52, RN7SKP58, RN7SKP7, RN7SKP72, RN7SKP73, RN7SKP80, RN7SKP85, RN7SKP9, RN7SKP91, RN7SKP92, RN7SKP96, RN7SL1, RN7SL100P, RN7SL104P, RN7SL113P, RN7SL122P,
RN7SL123P, RN7SL141P, RN7SL145P, RN7SL154P, RN7SL155P, RN7SL159P, RN7SL160P, RN7SL168P, RN7SL172P, RN7SL173P, RN7SL181P, RN7SL2, RN7SL204P, RN7SL211P, RN7SL222P, RN7SL223P, RN7SL230P, RN7SL237P, RN7SL244P, RN7SL260P, RN7SL263P, RN7SL274P, RN7SL279P, RN7SL280P, RN7SL296P,
RN7SL299P, RN7SL3, RN7SL304P, RN7SL305P, RN7SL308P, RN7SL30P, RN7SL329P, RN7SL333P, RN7SL344P, RN7SL346P, RN7SL34P, RN7SL350P, RN7SL352P, RN7SL353P, RN7SL35P, RN7SL363P, RN7SL364P, RN7SL368P, RN7SL36P, RN7SL371P, RN7SL37P, RN7SL383P, RN7SL38P, RN7SL393P, RN7SL394P,
RN7SL405P, RN7SL419P, RN7SL424P, RN7SL431P, RN7SL432P, RN7SL434P, RN7SL441P, RN7SL444P, RN7SL445P, RN7SL446P, RN7SL447P, RN7SL44P, RN7SL452P, RN7SL454P, RN7SL455P, RN7SL45P, RN7SL461P, RN7SL464P, RN7SL471P, RN7SL472P, RN7SL473P, RN7SL480P, RN7SL498P, RN7SL499P, RN7SL49P,
RN7SL510P, RN7SL513P, RN7SL515P, RN7SL520P, RN7SL521P, RN7SL525P, RN7SL535P, RN7SL541P, RN7SL543P, RN7SL546P, RN7SL551P, RN7SL553P, RN7SL555P, RN7SL556P, RN7SL566P, RN7SL57P, RN7SL581P, RN7SL583P, RN7SL592P, RN7SL600P, RN7SL601P, RN7SL605P, RN7SL612P, RN7SL615P, RN7SL616P,
RN7SL62P, RN7SL635P, RN7SL636P, RN7SL646P, RN7SL649P, RN7SL650P, RN7SL652P, RN7SL653P, RN7SL657P, RN7SL65P, RN7SL66P, RN7SL672P, RN7SL684P, RN7SL688P, RN7SL689P, RN7SL68P, RN7SL692P, RN7SL698P, RN7SL704P, RN7SL709P, RN7SL716P, RN7SL726P, RN7SL736P, RN7SL73P, RN7SL740P,
RN7SL752P, RN7SL753P, RN7SL756P, RN7SL762P, RN7SL76P, RN7SL771P, RN7SL774P, RN7SL784P, RN7SL794P, RN7SL809P, RN7SL813P, RN7SL815P, RN7SL817P, RN7SL823P, RN7SL824P, RN7SL827P, RN7SL828P, RN7SL832P, RN7SL835P, RN7SL846P, RN7SL850P, RN7SL89P, RN7SL97P, RNA5-8SP2, RNA5S12,
RNA5S13, RNA5S17, RNA5SP101, RNA5SP115, RNA5SP121, RNA5SP122, RNA5SP129, RNA5SP136, RNA5SP146, RNA5SP147, RNA5SP152, RNA5SP155, RNA5SP158, RNA5SP159, RNA5SP162, RNA5SP174, RNA5SP175, RNA5SP179, RNA5SP18, RNA5SP180, RNA5SP183, RNA5SP19, RNA5SP190, RNA5SP20, RNA5SP208,
RNA5SP21, RNA5SP211, RNA5SP212, RNA5SP218, RNA5SP227, RNA5SP241, RNA5SP242, RNA5SP243, RNA5SP244, RNA5SP246, RNA5SP252, RNA5SP257, RNA5SP260, RNA5SP280, RNA5SP282, RNA5SP283, RNA5SP286, RNA5SP288, RNA5SP29, RNA5SP290, RNA5SP300, RNA5SP304, RNA5SP319, RNA5SP324, RNA5SP327,
RNA5SP330, RNA5SP333, RNA5SP334, RNA5SP349, RNA5SP351, RNA5SP352, RNA5SP358, RNA5SP368, RNA5SP375, RNA5SP378, RNA5SP382, RNA5SP385, RNA5SP387, RNA5SP395, RNA5SP397, RNA5SP40, RNA5SP410, RNA5SP417, RNA5SP418, RNA5SP423, RNA5SP425, RNA5SP429, RNA5SP435, RNA5SP439, RNA5SP44,
RNA5SP440, RNA5SP442, RNA5SP443, RNA5SP448, RNA5SP451, RNA5SP452, RNA5SP453, RNA5SP456, RNA5SP478, RNA5SP479, RNA5SP481, RNA5SP484, RNA5SP486, RNA5SP490, RNA5SP491, RNA5SP492, RNA5SP493, RNA5SP528, RNA5SP53, RNA5SP530, RNA5SP531, RNA5SP55, RNA5SP60, RNA5SP74, RNA5SP85,
RNA5SP86, RNA5SP90, RNA5SP95, RNA5SP96, RNASE1, RNASE11, RNASE11-AS1, RNASE12, RNASE4, RNASE6, RNASE7, RNASE8, RNASEH1, RNASEH1-DT, RNASEH2A, RNASEH2B, RNASEH2C, RNASEK, RNASEK-C17orf49, RNASEL, RNASET2, RND1, RND2, RND3, RNF10,
RNF103, RNF103-CHMP3, RNF11, RNF111, RNF113A, RNF114, RNF115, RNF121, RNF122, RNF123, RNF125, RNF126, RNF13, RNF130, RNF135, RNF138, RNF139, RNF139-DT, RNF14, RNF141, RNF144A, RNF144B, RNF145, RNF146, RNF149,
RNF14P3, RNF150, RNF152, RNF157, RNF157-AS1, RNF166, RNF167, RNF168, RNF169, RNF17, RNF170, RNF175, RNF180, RNF181, RNF182, RNF183, RNF185, RNF187, RNF19A, RNF19B, RNF2, RNF20, RNF207, RNF212, RNF212B,
RNF213, RNF213-AS1, RNF214, RNF215, RNF216, RNF216P1, RNF217, RNF217-AS1, RNF220, RNF222, RNF223, RNF224, RNF225, RNF227, RNF24, RNF25, RNF26, RNF31, RNF32, RNF32-DT, RNF34, RNF38, RNF39, RNF4, RNF40,
RNF41, RNF43, RNF44, RNF5, RNF6, RNF7, RNF8, RNFT1, RNFT1-DT, RNFT2, RNGTT, RNGTTP1, RNH1, RNLS, RNMT, RNPC3, RNPC3-DT, RNPEP, RNPEPL1, RNPS1, RNU1-1, RNU1-108P, RNU1-124P, RNU1-125P, RNU1-130P,
RNU1-151P, RNU1-19P, RNU1-2, RNU1-22P, RNU1-38P, RNU1-39P, RNU1-52P, RNU1-5P, RNU1-67P, RNU1-6P, RNU1-80P, RNU1-84P, RNU1-94P, RNU105C, RNU11, RNU11-3P, RNU11-6P, RNU12, RNU2-14P, RNU2-17P, RNU2-19P, RNU2-2, RNU2-21P, RNU2-28P, RNU2-32P,
RNU2-36P, RNU2-37P, RNU2-42P, RNU2-4P, RNU2-52P, RNU2-5P, RNU2-63P, RNU2-64P, RNU2-6P, RNU2-71P, RNU4-1, RNU4-17P, RNU4-18P, RNU4-2, RNU4-23P, RNU4-25P, RNU4-28P, RNU4-30P, RNU4-39P, RNU4-40P, RNU4-41P, RNU4-44P, RNU4-48P, RNU4-49P, RNU4-51P,
RNU4-55P, RNU4-58P, RNU4-60P, RNU4-63P, RNU4-65P, RNU4-66P, RNU4-68P, RNU4-73P, RNU4-77P, RNU4-83P, RNU4-85P, RNU4-86P, RNU4-9P, RNU4ATAC, RNU4ATAC15P, RNU5A-1, RNU5A-2P, RNU5A-8P, RNU5B-1, RNU5D-1, RNU5E-1, RNU5E-10P, RNU5E-3P, RNU5E-4P, RNU5E-6P,
RNU5F-1, RNU5F-4P, RNU5F-7P, RNU5F-8P, RNU6-1, RNU6-1003P, RNU6-1004P, RNU6-1013P, RNU6-1016P, RNU6-101P, RNU6-1020P, RNU6-1029P, RNU6-1043P, RNU6-1044P, RNU6-1054P, RNU6-1055P, RNU6-1068P, RNU6-1073P, RNU6-1079P, RNU6-107P, RNU6-1080P, RNU6-1083P, RNU6-1088P, RNU6-1095P, RNU6-10P,
RNU6-1105P, RNU6-1106P, RNU6-1110P, RNU6-1127P, RNU6-112P, RNU6-1134P, RNU6-1138P, RNU6-1143P, RNU6-1147P, RNU6-1149P, RNU6-114P, RNU6-1150P, RNU6-1154P, RNU6-1157P, RNU6-1158P, RNU6-1160P, RNU6-1164P, RNU6-1169P, RNU6-117P, RNU6-1180P, RNU6-1188P, RNU6-118P, RNU6-1191P, RNU6-1197P, RNU6-1198P
